Organism: Homo sapiens
Source: miEAA, miRPathDB GO Biological process mature

microRNAs (23):
hsa-miR-125a-5p, hsa-miR-125b-1-3p, hsa-miR-125b-5p, hsa-miR-126-3p, hsa-miR-133b, hsa-miR-139-5p, hsa-miR-184, hsa-miR-199a-3p, hsa-miR-200a-3p, hsa-miR-200b-3p, hsa-miR-200c-3p, hsa-miR-204-5p, hsa-miR-214-3p, hsa-miR-222-3p, hsa-miR-25-3p, hsa-miR-27a-3p, hsa-miR-27b-3p, hsa-miR-34a-5p, hsa-miR-429, hsa-miR-451a, hsa-miR-491-5p, hsa-miR-625-3p, hsa-miR-9-5p

microRNA set: release of cytochrome c from mitochondria
